# response to mercury ion

Organism: Caenorhabditis elegans
Source: Gene Ontology annotations
Aspect: biological process
Evidence codes: IMP mutant phenotype

Any process that results in a change in state or activity of a cell or an organism (in terms of movement, secretion, enzyme production, gene expression, etc.) as a result of a mercury ion stimulus.

Genes annotated directly (1):
- mtl-1 (Metallothionein-1): involved in, IMP PMID:21124968

Further genes annotated to more specific terms (1):
- pcs-1 (Glutathione gamma-glutamylcysteinyltransferase)

Identifier: GO:0046689
Synonyms: response to mercury
Parent terms: is a response to metal ion
Child terms with annotated genes: detoxification of mercury ion (1)
